# transferase activity, transferring acyl groups other than amino-acyl groups (GO:0016747)

Organism: Caenorhabditis elegans
Source: WormEnrichr library Coexpression Predicted GO Molecular Function 2018
Set type: genes predicted for the term from their co-expression with genes already linked to it

Genes (119):
- abhd-3.1 (AB hydrolase-1 domain-containing protein)
- acdh-10 (putative medium-chain specific acyl-CoA dehydrogenase 10, mitochondrial)
- acdh-7 (Medium-chain specific acyl-CoA dehydrogenase, mitochondrial)
- ace-2 (Carboxylic ester hydrolase)
- acl-12 (Putative 1-acyl-sn-glycerol-3-phosphate acyltransferase acl-12)
- acn-1 (Inactive angiotensin-converting enzyme-related protein)
- acox-1.1 (Acyl-coenzyme A oxidase acox-1.1)
- acox-1.4 (Acyl-coenzyme A oxidase acox-1.4)
- acox-1.6 (Acyl-coenzyme A oxidase)
- acox-3 (Acyl-coenzyme A oxidase acox-3)
- ads-1 (Alkyldihydroxyacetonephosphate synthase)
- alh-3 (10-formyltetrahydrofolate dehydrogenase)
- apy-1 (Apyrase apy-1)
- atgp-1 (Aamy domain-containing protein;alpha-glucosidase)
- B0303.11 (Solute carrier family 12 protein B0303.11)
- B0395.3 (Choline/carnitine acyltransferase domain-containing protein)
- bar-1 (Beta-catenin/armadillo-related protein 1)
- best-14 (Bestrophin homolog 14)
- bli-3 (Dual oxidase 1)
- blmp-1 (B lymphocyte-induced maturation protein 1 homolog)
- bre-1 (GDP-mannose 4,6 dehydratase 1)
- bus-8
- C05C8.7 (mannose-6-phosphate isomerase)
- C14B9.2 (putative protein disulfide-isomerase A4)
- C14H10.3 (Pyridoxal-dependent decarboxylase domain-containing protein 1)
- C26B9.5 (Serine protease K12H4.7)
- C38H2.2 (Glycoprotein-N-acetylgalactosamine 3-beta-galactosyltransferase 1)
- camt-1 (Calmodulin-binding transcription activator homolog 1)
- cdf-2 (Cation efflux protein cytoplasmic domain-containing protein)
- ceeh-1 (Epoxide hydrolase 1)
- ceeh-2 (Epoxide hydrolase 2)
- cest-26 (Carboxylic ester hydrolase)
- cpna-1 (Copine family protein 1)
- cpt-4 (Choline/carnitine acyltransferase domain-containing protein)
- cst-2 (Serine/threonine-protein kinase cst-1)
- ctl-1 (Catalase-2)
- ctl-2 (Peroxisomal catalase 1)
- ctsa-1.1 (Serine carboxypeptidase ctsa-1.1)
- cyp-33C7 (CYtochrome P450 family)
- daf-22 (Non-specific lipid-transfer protein-like 2)
- dapk-1 (Death-associated protein kinase dapk-1;non-specific serine/threonine protein kinase)
- dhcr-24 (Delta(24)-sterol reductase;Delta(24)-sterol reductase homolog dhcr-24)
- dnbp-1 (SH3 domain-containing GRB2-like protein;SH3 domain-containing protein)
- dnj-7 (J domain-containing protein)
- eat-17 (Rab GTPase-activating protein eat-17)
- eef-1A.2 (Elongation factor 1-alpha)
- egl-15 (Myoblast growth factor receptor egl-15;receptor protein-tyrosine kinase)
- egl-44 (TEA domain-containing protein;Transcription enhancer factor-like protein egl-44)
- eps-8 (SAM domain-containing protein;SH3 domain-containing protein)
- exc-7 (RRM domain-containing protein)
- F13D11.4 (NAD-dependent epimerase/dehydratase domain-containing protein)
- F25E2.3 (Acyl-CoA thioesterase II)
- F40B5.2 (Putative metallophosphoesterase F40B5.2)
- F47E1.2 (Solute carrier organic anion transporter family member)
- F54D1.6 (uncharacterized protein)
- fshr-1 (G-protein coupled receptors family 1 profile domain-containing protein)
- fut-8 (Alpha-(1,6)-fucosyltransferase)
- gba-1 (Putative glucosylceramidase 1)
- gcp-2.1 (Glutamate carboxypeptidase 2 homolog)
- glt-1 (Excitatory amino acid transporter)
- gob-1 (Trehalose-phosphatase)
- gpa-12 (Guanine nucleotide-binding protein alpha-12 subunit)
- gpdh-2 (Glycerol-3-phosphate dehydrogenase;putative glycerol-3-phosphate dehydrogenase 2)
- grh-1 (GRHL1/CP2 C-terminal domain-containing protein;Grainyhead-like protein 1 homolog;Grh/CP2 DB domain-containing protein)
- haf-4 (ABC-type antigen peptide transporter)
- haf-7 (HAlF transporter (PGP related))
- haf-9 (ABC-type antigen peptide transporter)
- hif-1 (Hypoxia-inducible factor 1;PAS domain-containing protein)
- hmit-1.3 (Proton myo-inositol cotransporter hmit-1.3)
- hpd-1 (4-hydroxyphenylpyruvate dioxygenase)
- inx-13 (Innexin)
- inx-15 (Innexin)
- inx-16 (Innexin-16)
- jun-1 (BZIP domain-containing protein;Transcription factor jun-1)
- K02G10.5 (Solute carrier organic anion transporter family member)
- kcc-1 (K+/Cl-Cotransporter;Solute carrier family 12 member 6)
- kcc-2 (K+/Cl-Cotransporter)
- klp-4 (Kinesin motor domain-containing protein)
- lin-18 (Inactive tyrosine-protein kinase RYK)
- maoc-1 (MaoC-like domain-containing protein)
- mbl-1 (Muscleblind-like protein)
- mct-3 (Major facilitator superfamily (MFS) profile domain-containing protein)
- mop-25.1 (Mo25 family protein)
- mrp-1 (ABC-type glutathione-S-conjugate transporter)
- nep-2 (Neprilysin-2)
- nhx-4 (Sodium/hydrogen exchanger)
- nhx-8 (Sodium/hydrogen exchanger)
- nhx-9 (putative Na(+)/H(+) antiporter nhx-9)
- pan-1 (P-granule-associated novel protein 1)
- pbo-4 (Na(+)/H(+) exchanger protein 7)
- pcp-1 (Putative serine protease pcp-1)
- pept-3 (Peptide transporter 3)
- pgp-3 (Multidrug resistance protein pgp-3)
- ptc-3 (Protein patched homolog 3)
- R07E3.1 (Papain family cysteine protease;Pept_C1 domain-containing protein)
- R08F11.1 (Glycosyl-hydrolase family 116 catalytic region domain-containing protein;Non-lysosomal glucosylceramidase)
- R11F4.1 (putative glycerol kinase)
- slo-2 (RCK N-terminal domain-containing protein)
- sma-10 (Leucine-rich repeats and immunoglobulin-like domains protein sma-10)
- sma-5 (Mitogen-activated protein kinase sma-5;Protein kinase domain-containing protein)
- soc-2 (Leucine-rich repeat protein soc-2)
- sulp-8 (STAS domain-containing protein)
- T04B8.5 (Solute carrier family 12 member 9)
- tax-6 (Serine/threonine-protein phosphatase 2B catalytic subunit)
- tdo-2 (Tryptophan 2,3-dioxygenase)
- tpa-1 (Protein kinase C-like 1)
- tps-2 (Alpha,alpha-trehalose-phosphate synthase;Trehalose-6-phosphate phosphatase C-terminal domain-containing protein)
- trak-1 (HAP1 N-terminal domain-containing protein)
- tub-2 (Tubby C-terminal domain-containing protein)
- ugt-51 (glucuronosyltransferase)
- ugt-58 (Putative UDP-glucuronosyltransferase ugt-58)
- unc-14 (RUN domain-containing protein)
- unc-53 (Adapter protein unc-53;Calponin-homology (CH) domain-containing protein)
- vglu-2 (Major facilitator superfamily (MFS) profile domain-containing protein)
- Y32F6B.1 (Solute carrier organic anion transporter family member)
- Y47G6A.5 (Tyrosine-protein kinase)
- Y87G2A.2 (Acyl-coenzyme A thioesterase 8)
- zipt-2.1 (Zinc transporter ZIP3)
- ZK550.6 (putative phytanoyl-CoA dioxygenase)
